Gene set: GOMF_CARBOHYDRATE_MONOATOMIC_CATION_SYMPORTER_ACTIVITY
Species: Homo sapiens
Database: MSigDB 2026.2.Hs, GO molecular function
Description: carbohydrate:monoatomic cation symporter activity
Exact source: GO:0005402

Members (16):
- SLC17A5 (solute carrier family 17 member 5)
- SLC23A1 (solute carrier family 23 member 1)
- SLC23A2 (solute carrier family 23 member 2)
- SLC2A10 (solute carrier family 2 member 10)
- SLC2A9 (solute carrier family 2 member 9)
- SLC45A1 (solute carrier family 45 member 1)
- SLC45A2 (solute carrier family 45 member 2)
- SLC45A3 (solute carrier family 45 member 3)
- SLC45A4 (solute carrier family 45 member 4)
- SLC5A1 (solute carrier family 5 member 1)
- SLC5A10 (solute carrier family 5 member 10)
- SLC5A11 (solute carrier family 5 member 11)
- SLC5A2 (solute carrier family 5 member 2)
- SLC5A3 (solute carrier family 5 member 3)
- SLC5A9 (solute carrier family 5 member 9)
- SLC60A2 (solute carrier family 60 member 2)
